Gene set: smo
Organism: Homo sapiens
Source: Harmonizome dataset GeneRIF Biological Term Annotations
Set type: biological term
Association: gene-biological term associations from literature-supported statements describing functions of genes
Measurement: association by literature curation
smoothened, frizzled class receptor. The protein encoded by this gene is a G protein-coupled receptor that interacts with the patched protein, a receptor for hedgehog proteins. The encoded protein tranduces signals to other proteins after activation by a hedgehog protein/patched protein complex. [provided by RefSeq, Jul 2010] (NCBI Entrez Gene Database, 6608)

Genes (19):
- ABCG2 (ATP binding cassette subfamily G member 2 (JR blood group))
- AKT1 (AKT serine/threonine kinase 1)
- CARD11 (caspase recruitment domain family member 11)
- CXCL12 (C-X-C motif chemokine ligand 12)
- CXCR4 (C-X-C motif chemokine receptor 4)
- GLI1 (GLI family zinc finger 1)
- GLI2 (GLI family zinc finger 2)
- HHIP (hedgehog interacting protein)
- IHH (Indian hedgehog signaling molecule)
- MDM2 (MDM2 proto-oncogene)
- MIR326 (microRNA 326)
- MIR338 (microRNA 338)
- PTCH1 (patched 1)
- SAT1 (spermidine/spermine N1-acetyltransferase 1)
- SHH (sonic hedgehog signaling molecule)
- SMO (smoothened, frizzled class receptor)
- SMOX (spermine oxidase)
- TP53 (tumor protein p53)
- USP8 (ubiquitin specific peptidase 8)
